ATM human kinase ARCHS4 coexpression
Homo sapiens, Enrichr library ARCHS4 Kinases Coexp

Set type: genes whose expression correlates most with the named gene across public RNA-seq samples
Resource: http://amp.pharm.mssm.edu/archs4

Genes (299):
AAK1, AC013264.1, AC096921.2, ACAP2, ADAR, ADCY7, ADD3, AHNAK, AKAP13, AKNA, ANKRD13A, ANKRD44, AOAH, AP000769.1, APAF1, APBB1IP, APOL6, ARAP2, ARHGAP25, ARHGAP26, ARHGAP30, ARHGAP45, ARHGEF1, ATP11B, ATP8B2,
ATXN7, BCL11B, BCL2, BIRC6, BLTP1, BNIP3L, BOD1L1, BTAF1, BTLA, BTN3A1, BTN3A3, CARD11, CARD8, CASP8, CCDC88C, CD247, CD28, CDC42SE1, CELF2, CENPUP2, CFLAR, CHD2, CIITA, CLEC2D, CLEC7A,
CNTRL, CR1, CTB-133G6.1, CTD-2207O23.3, CTSS, CYBB, CYLD, CYTH1, CYTIP, DCAF12, DDX17, DDX6, DDX60L, DEF6, DENND3, DENND4A, DICER1, DNAH1, DOCK10, DOCK11, DOCK2, DOCK8, DPYD, DYRK1A, E2F3P1,
ELK4, EMB, EPB41, ERBIN, ETS1, EVL, FBXO7, FCGR2C, FGL2, FLI1, FYB1, GBP2, GIMAP1, GIMAP4, GIMAP5, GIMAP6, GIMAP8, GOLGA5P1, GPCPD1, GPR174, GPRIN3, GRAPL, HCLS1, HECA, HELB,
HELZ, HERC1, HIVEP2, HLA-E, IGF2R, IKZF1, IKZF3, IL10RA, IL16, IL17RA, IL7R, INPP4A, INPP5D, INSYN2B, IPCEF1, IQGAP1, ITGA4, ITGAL, ITK, ITPR2, ITSN2, JADE2, JAK1, JAK2, JAML,
KAT6A, KCNA3, KDM2A, KDM4C, KDM7A, KLF12, KLF13, KMT2C, LCP1, LCP2, LEF1, LNPEP, LRBA, LRRK2, LYST, MACF1, MAP3K1, MAP3K2, MAP3K5, MARCHF8, MARF1, MBNL1, MBNL3, MCL1, MCTP2,
MDM4, MKRN1, MLLT6, MNDA, MORC3, MPEG1, MTND5P24, MYCBP2, N4BP2L2, NAIP, NCKAP1L, NIBAN1, NIPBL, NLRC3, NLRC5, NLRP1, NR2C2, OGFRL1, OGT, OSBPL8, OTULIN, OXNAD1, PARP14, PARP15, PARP8,
PCF11, PCNX1, PDE3B, PDE7A, PHF3, PIK3CD, PIK3IP1, PIKFYVE, PLCB2, PLEKHA2, PLXNC1, PRKCB, PRKCH, PSD4, PTPRC, PTPRJ, RABGAP1L, RAPGEF6, RASA2, RASA3, RASAL3, RASGRP1, RASGRP2, RASSF2, RASSF5,
RBBP8P1, RBL2, RBM33, RCSD1, RESF1, RICTOR, RIPOR2, RNF149, RNF169, RNF213, ROCK1, RORA, RP11-1094M14.8, RP11-274B21.1, RP11-488L18.4, RP11-564A8.8, RP11-686D22.10, SAMD9, SAMD9L, SAMHD1, SCAF11, SEMA4D, SETX, SF3B1, SHOC1,
SIDT1, SLAMF6, SLC12A6, SLC25A37, SLFN12L, SLFN5, SMCHD1, SMG1, SMG1P1, SMG1P3, SNCA, SNRK, SORL1, SP100, SP140, SPATA13, SPATA20P1, SPG11, SSH2, STARD5, STK10, STK17B, STK38, STK4, SUN2,
SYNE1, SYNE2, SYNE3, SYNRG, TC2N, TCF7, TCP11L2, TENT5C, TEP1, TET2, TLR1, TLR4, TLR6, TLR8, TMC6, TMC8, TMEM14EP, TMEM154, TMEM63A, TRABD2A, TRAF3IP3, TRANK1, TRAPPC10, TRIM22, TRIM38,
TRIP12, TUT7, TXK, TXNIP, UBR2, USP15, USP24, USP34, UTRN, VCAN, VCPIP1, VPS13B, VPS13C, VPS13D, WASHC4, WDR26, WIPF1, XAF1, XRN1, ZAP70, ZBTB37, ZNF276, ZNF831, ZZEF1
